proteoglycan binding (GO:0043394)
Mus musculus, miEAA, GO Annotations indirect mature

microRNAs (28):
mmu-let-7b-5p, mmu-miR-100-5p, mmu-miR-124-3p, mmu-miR-129-5p, mmu-miR-140-3p, mmu-miR-143-3p, mmu-miR-17-5p, mmu-miR-181a-5p, mmu-miR-1897-5p, mmu-miR-1a-3p, mmu-miR-206-3p, mmu-miR-26a-5p, mmu-miR-29a-3p, mmu-miR-29b-1-5p, mmu-miR-29b-3p, mmu-miR-30e-5p, mmu-miR-329-3p, mmu-miR-362-3p, mmu-miR-3961, mmu-miR-466d-5p, mmu-miR-466i-3p, mmu-miR-466i-5p, mmu-miR-466k, mmu-miR-466l-5p, mmu-miR-574-5p,
mmu-miR-758-3p, mmu-miR-99a-5p, mmu-miR-99b-5p
